positive regulation of tumor necrosis factor production
Macaca mulatta, Gene Ontology annotations

Any process that activates or increases the frequency, rate or extent of tumor necrosis factor production.

Identifier: GO:0032760
Synonyms: positive regulation of TNF production; positive regulation of TNF-alpha production; positive regulation of tumor necrosis factor-alpha production; up regulation of tumor necrosis factor production; up-regulation of tumor necrosis factor production; upregulation of tumor necrosis factor production
Parent terms: is a regulation of tumor necrosis factor production; is a positive regulation of tumor necrosis factor superfamily cytokine production
Regulates: positively regulates tumor necrosis factor production
Aspect: biological process
Evidence codes: IBA biological aspect of ancestor; IEA electronic annotation; ISS sequence or structural similarity

Genes annotated directly (5):
- TIRAP (TIR domain containing adaptor protein): involved in, IBA; IEA
- FCGR2A (Fc gamma receptor IIa): involved in, IBA
- CCL3 (chemokine (C-C motif) ligand 3): involved in, ISS
- LEP (leptin): involved in, IEA; ISS
- FCGR1A (Fc gamma receptor Ia): involved in, IBA

Genes annotated directly: involved in, IEA (61):
- ADAM10 (ADAM metallopeptidase domain 10)
- ADAM17 (ADAM metallopeptidase domain 17)
- AGER (advanced glycosylation end-product specific receptor)
- APP (amyloid beta precursor protein)
- ARFGEF2 (ADP ribosylation factor guanine nucleotide exchange factor 2)
- ARHGEF2 (Rho/Rac guanine nucleotide exchange factor 2)
- AZU1 (azurocidin 1)
- C1QTNF4 (C1q and TNF related 4)
- CCR2 (C-C motif chemokine receptor 2)
- CD14 (CD14 molecule)
- CD2 (CD2 molecule)
- CLEC7A (C-type lectin domain containing 7A)
- CLU (clusterin)
- CYBA (cytochrome b-245 alpha chain)
- DHX9 (DExH-box helicase 9)
- EPHB2 (EPH receptor B2)
- F6W2A6
- FADD (Fas associated via death domain)
- FRMD8 (FERM domain containing 8)
- FZD5 (frizzled class receptor 5)
- HAVCR2 (hepatitis A virus cellular receptor 2)
- HMGB1 (high mobility group box 1)
- HSPB1 (heat shock protein family B (small) member 1)
- IFNGR1 (interferon gamma receptor 1)
- IL12B (interleukin 12B)
- IL23A (interleukin 23 subunit alpha)
- IL6 (interleukin 6)
- ISL1 (ISL LIM homeobox 1)
- LBP (lipopolysaccharide binding protein)
- LILRA5 (leukocyte immunoglobulin like receptor A5)
- LPL (lipoprotein lipase)
- LY96 (lymphocyte antigen 96)
- MAMU-E (major histocompatibility complex, class I, E)
- MAVS (mitochondrial antiviral signaling protein)
- MMP8 (matrix metallopeptidase 8)
- OAS1 (2'-5'-oligoadenylate synthetase 1)
- OAS2 (2'-5'-oligoadenylate synthetase 2)
- OAS3 (2'-5'-oligoadenylate synthetase 3)
- ORM1 (orosomucoid 1)
- PF4 (platelet factor 4)
- PLCG2 (phospholipase C gamma 2)
- PSEN1 (presenilin 1)
- PTPN11 (protein tyrosine phosphatase non-receptor type 11)
- PTPRC (protein tyrosine phosphatase receptor type C)
- PYCARD (PYD and CARD domain containing)
- RIGI (RNA sensor RIG-I)
- RIPK1 (receptor interacting serine/threonine kinase 1)
- RIPK2 (receptor interacting serine/threonine kinase 2)
- SELENOK (selenoprotein K)
- SETD4 (SET domain containing 4)
- SPHK2 (sphingosine kinase 2)
- STAT3 (signal transducer and activator of transcription 3)
- SYK (spleen associated tyrosine kinase)
- TGFB1 (transforming growth factor beta 1)
- THBS1 (thrombospondin 1)
- TLR1 (toll like receptor 1)
- TLR3 (toll like receptor 3)
- TLR4 (toll like receptor 4)
- TLR9 (toll like receptor 9)
- TNFRSF8 (TNF receptor superfamily member 8)
- WNT5A (Wnt family member 5A)
